C1 vertebra
Mus musculus, Alliance of Genome Resources curated wild-type expression

Identifier: EMAPA:19431
Parent terms: part of cervical vertebra
Aspect: anatomical structure

Genes expressed here (8):
- Col2a1 (collagen, type II, alpha 1): (TS23, RNA in situ) PMID:8405667
- Hoxd3 (homeobox D3): (TS25, RNA in situ) PMID:8710855
- Efemp1 (epidermal growth factor-containing fibulin-like extracellular matrix protein 1): (TS22, RNA in situ) PMID:12915309
- Grb10 (growth factor receptor bound protein 10): (TS22, immunohistochemistry) PMID:12829789; (TS22, RNA in situ) PMID:12829789
- Mmp9 (matrix metallopeptidase 9): (TS23, RNA in situ) PMID:8563023
- Tle3 (transducin-like enhancer of split 3): (TS22, RNA in situ) PMID:8645603
- Col1a1 (collagen, type I, alpha 1): (TS26, RNA in situ) PMID:8204907
- Stc1 (stanniocalcin 1): (TS23, RNA in situ) PMID:11691643; (TS23, immunohistochemistry) PMID:11691643
